# GO0003222 ventricular trabecula myocardium morphogenesis

Organism: Homo sapiens
Source: miEAA, miRWalk GO mature

microRNAs (33):
hsa-let-7b-5p, hsa-miR-10a-5p, hsa-miR-10b-5p, hsa-miR-124-3p, hsa-miR-125b-5p, hsa-miR-128-3p, hsa-miR-129-5p, hsa-miR-144-3p, hsa-miR-148b-3p, hsa-miR-155-5p, hsa-miR-181a-5p, hsa-miR-18a-5p, hsa-miR-205-5p, hsa-miR-23b-3p, hsa-miR-24-3p, hsa-miR-26a-5p, hsa-miR-26b-5p, hsa-miR-27b-3p, hsa-miR-30a-5p, hsa-miR-30b-5p, hsa-miR-30c-5p, hsa-miR-324-5p, hsa-miR-326, hsa-miR-335-5p, hsa-miR-34a-5p,
hsa-miR-34b-3p, hsa-miR-34c-5p, hsa-miR-375-3p, hsa-miR-423-3p, hsa-miR-449a, hsa-miR-615-3p, hsa-miR-92a-3p, hsa-miR-96-5p
